Organism: Aspergillus nidulans FGSC A4
Source: Gene Ontology annotations
Aspect: molecular function
Evidence codes: IBA biological aspect of ancestor

Genes annotated directly (1):
- ANIA_06782 (dicarboxylate/amino acid:cation symporter): enables, IBA

GO term: glutamate:sodium symporter activity
Enables the transfer of a solute or solutes from one side of a membrane to the other according to the reaction: glutamate(out) + Na+(out) = glutamate(in) + Na+(in).
Identifier: GO:0015501
Synonyms: sodium/excitatory glutamate symporter activity
Parent terms: is a amino acid:sodium symporter activity; is a sodium:dicarboxylate symporter activity
